Organism: Homo sapiens
Source: Harmonizome dataset HMDB Metabolites of Enzymes
Set type: metabolite
Association: protein-metabolite associations by manual literature curation
Measurement: association by literature curation

Genes (77):
ATP11A, PLA2G2E, ATP10A, LPCAT2, LRAT, PLA2G2D, ATP9A, PLA2G1B, PLSCR5, PLSCR2, LCAT, CHKA, PLA2G12A, PLSCR1, ATP10B, PITPNA, PLA2G5, PLA2G3, PLD6, PITPNM1, PLA2G2C, PITPNM3, PLCD3, PCTP, BDH1,
MOGAT2, PCYT1B, PLA2G4E, ARFGAP1, PITPNM2, PLA2G10, PLD2, ATP10D, PNPLA6, PLSCR3, ABCB4, PCYT1A, PLA2G4D, PLD3, CLC, PITPNB, PLB1, CHPT1, SCGB1A1, PEBP1, SGMS1, PLTP, PLA2G4F, ATP11B, PLA2G12B,
PLA2G4A, PLA2G2A, ATP8B4, PLD4, APOA5, LPCAT3, PLD1, PEMT, PLA2G15, PLSCR4, ATP8B1, ATP8B2, LYPLA2, ATP11C, ATP8A1, ATP8A2, LYPLA1, PEBP4, PLA2G6, PLA2G4C, PLA2G2F, CEPT1, SGMS2, PLA2G4B, LPCAT1,
PTDSS1, ATP8B3

Gene list: PC(22:4(7Z,10Z,13Z,16Z)/22:4(7Z,10Z,13Z,16Z))
Link: http://www.hmdb.ca/metabolites/HMDB08646
